Organism: Homo sapiens
Source: Enrichr library WikiPathway 2023 Human
Set type: genes taking part in a curated pathway
Resource: https://www.wikipathways.org/

Genes (11):
CASP8, FADD, FTL, MAPK8, PARP1, PLA2G4A, RIPK1, RIPK3, TNF, TNFRSF1A, TRADD

Gene set: Nanoparticle Triggered Regulated Necrosis WP2513
